# monoatomic cation transmembrane transport

Organism: Pseudomonas aeruginosa PAO1
Source: Gene Ontology annotations
Aspect: biological process
Evidence codes: IEA electronic annotation

The process in which a monoatomic cation is transported across a membrane. Monatomic cations (also called simple cations) are positively charged ions consisting of exactly one atom.

Genes annotated directly: involved in, IEA (13):
- PA2435 (cation-transporting P-type ATPase)
- mgtE (Mg transporter MgtE)
- PA3920 (metal transporting P-type ATPase)
- PA3538 (ABC transporter ATP-binding protein)
- czcA (resistance-nodulation-cell division (RND) divalent metal cation efflux transporter CzcA)
- PA3963 (transporter)
- PA5530 (MFS dicarboxylate transporter)
- PA3690 (metal-transporting P-type ATPase)
- PA1549 (cation-transporting P-type ATPase)
- pcaT (dicarboxylic acid transporter PcaT)
- mgtA (Mg(2+) transport ATPase)
- trkH (potassium uptake protein TrkH)
- PA3839 (sodium:sulfate symporter)

Further genes annotated to more specific terms (96):
atpA, atpB, atpD, atpE, atpF, cc4, ccmA, ccoN1, ccoN2, ccoO1, ccoO2, ccoP1, ccoP2, ccoQ1, ccoQ2, coIII, corA, coxA, coxB, cyoA, cyoB, cyoC, cyoD, czcB, fruA,
gltP, kdpA, kdpB, kdpC, kdpF, kefB, kup, lldP, ndh, nhaB, nhaP, norB, nosZ, nuoA2, nuoB, nuoD, nuoF, nuoG, nuoJ, nuoL, nuoM, nuoN, PA0397, PA0521, PA0809,
PA0846, PA1054, PA1055, PA1056, PA1057, PA1058, PA1059, PA1190, PA1297, PA1429, PA1496, PA1697, PA1856, PA1873, PA1883, PA2135, PA2252, PA2482, PA2533, PA2604, PA2910, PA3233, PA3573, PA3641, PA3660,
PA3739, PA3851, PA4133, PA4136, PA4358, PA4430, PA4431, PA4822, PA5021, PA5248, PA5473, PA5498, PA5518, PA5529, pntAA, pntAB, pntB, pvcD, trkA, znuB, znuC

Identifier: GO:0098655
Parent terms: is a monoatomic cation transport; is a monoatomic ion transmembrane transport
Child terms with annotated genes: cobalt ion transport (2); iron ion transmembrane transport (6); copper ion transmembrane transport (3); nickel cation transmembrane transport (1); sodium ion transmembrane transport (16); cadmium ion transmembrane transport (3); calcium ion transmembrane transport (3); manganese ion transmembrane transport (3); zinc ion transmembrane transport (8); potassium ion transmembrane transport (14); proton transmembrane transport (58); magnesium ion transmembrane transport (5)
